# double-strand break repair via nonhomologous end joining

Organism: Homo sapiens
Source: Harmonizome dataset GO Biological Process Annotations
Set type: biological process
Association: gene-biological process associations from curated gene annotations
Measurement: association by literature curation

The repair of a double-strand break in DNA in which the two broken ends are rejoined with little or no sequence complementarity. Information at the DNA ends may be lost due to the modification of broken DNA ends. This term covers instances of separate pathways, called classical (or canonical) and alternative nonhomologous end joining (C-NHEJ and A-NHEJ). These in turn may further branch into sub-pathways, but evidence is still unclear. (Gene Ontology, GO_0006303)

Genes (21):
- XRCC6 (X-ray repair cross complementing 6)
- SETMAR (SET and mariner transposase domain methyltransferase)
- PSMD14 (proteasome 26S subunit, non-ATPase 14)
- PRKDC (protein kinase, DNA-activated, catalytic subunit)
- LIG3 (DNA ligase 3)
- MRE11 (MRE11 double strand break repair nuclease)
- PRPF19 (pre-mRNA processing factor 19)
- PAXX (PAXX non-homologous end joining factor)
- KDM2A (lysine demethylase 2A)
- POLQ (DNA polymerase theta)
- MLH1 (mutL homolog 1)
- POLA1 (DNA polymerase alpha 1, catalytic subunit)
- XRCC5 (X-ray repair cross complementing 5)
- XRCC4 (X-ray repair cross complementing 4)
- SMC5 (structural maintenance of chromosomes 5)
- LIG4 (DNA ligase 4)
- NSMCE2 (NSE2 SUMO ligase component of SMC5/6 complex)
- NHEJ1 (non-homologous end joining factor 1)
- RNF8 (ring finger protein 8)
- LIG1 (DNA ligase 1)
- ATP23 (ATP23 metallopeptidase and ATP synthase assembly factor homolog)

Link: http://amigo.geneontology.org/amigo/term/GO:0006303
